Organism: Homo sapiens
Source: miEAA, GO Annotations indirect mature

microRNAs (1):
hsa-miR-26b-5p

microRNA set: pore-forming activity (GO:0140911)
